Set: 12782714-TableS3a
Species: Homo sapiens
Database: Harmonizome dataset GeneSigDB Published Gene Signatures
Study: PMID:12782714
Link: http://genesigdb.org/genesigdb/signaturedetail.jsp?signatureId=12782714-TableS3a
Set type: PubMedID
Association: gene-PubMedID associations by PubMedID of publication reporting gene signature
Measurement: association by data aggregation

Genes (15):
- ZBTB18 (zinc finger and BTB domain containing 18)
- PTGER4 (prostaglandin E receptor 4)
- USP4 (ubiquitin specific peptidase 4)
- MTMR3 (myotubularin related protein 3)
- LDLR (low density lipoprotein receptor)
- DUSP1 (dual specificity phosphatase 1)
- P4HB (prolyl 4-hydroxylase subunit beta)
- IVD (isovaleryl-CoA dehydrogenase)
- ANOS1 (anosmin 1)
- JUND (JunD proto-oncogene, AP-1 transcription factor subunit)
- STK17B (serine/threonine kinase 17b)
- SRI (sorcin)
- BCL2A1 (BCL2 related protein A1)
- JUNB (JunB proto-oncogene, AP-1 transcription factor subunit)
- JUN (Jun proto-oncogene, AP-1 transcription factor subunit)
